microRNA set: TRDN
Species: Homo sapiens
Database: miEAA, miRTarBase mature

microRNAs (17):
- hsa-miR-6845-3p
- hsa-miR-498-5p
- hsa-miR-513c-3p
- hsa-miR-3606-3p
- hsa-miR-561-5p
- hsa-miR-1305
- hsa-miR-3974
- hsa-miR-4639-3p
- hsa-miR-513a-3p
- hsa-miR-501-3p
- hsa-miR-4761-5p
- hsa-miR-335-5p
- hsa-miR-148b-3p
- hsa-miR-502-3p
- hsa-miR-7703
- hsa-miR-491-3p
- hsa-miR-335-3p
